Crohn's disease of large bowel
Homo sapiens, DisGeNET, all sources

UMLS: C0156147
Class: Disease or Syndrome

Score 0.3 or more (44):
TNF, IL10, NCF4, NR1H4, CRP, FUT2, HLA-DRB1, NOD2, DNMT3A, FN1, FPR2, IFNG, IGF1, IL2RA, IL6, IL12B, LEP, SMAD3, MST1, MTHFR, PPARA, PPARG, PTPN2, CCL2, SLC11A1,
TCF7, TLR4, TYK2, VTN, PHOX2B, ADIPOQ, TLR9, ATG16L1, BACH2, ERAP2, NLRP3, TAGAP, IL23R, GPBAR1, NKX2-3, DENND1B, CCNY, CIBAR2, IRGM

Score 0.1 to 0.3 (6):
PTGS2, TNFRSF1A, TNFRSF1B, MADCAM1, EFS, PIKFYVE

Score below 0.1, mostly text-mined (46):
- DEFB4A (defensin beta 4A)
- LYZ (lysozyme)
- DEFB4B (defensin beta 4B)
- BRAF (B-Raf proto-oncogene, serine/threonine kinase)
- CEACAM4 (CEA cell adhesion molecule 4)
- CHUK (component of inhibitor of nuclear factor kappa B kinase complex)
- CCN2 (cellular communication network factor 2)
- DEFA5 (defensin alpha 5)
- DEFB1 (defensin beta 1)
- FGF7 (fibroblast growth factor 7)
- GH1 (growth hormone 1)
- GUCA2A (guanylate cyclase activator 2A)
- GUCA2B (guanylate cyclase activator 2B)
- GUCY2C (guanylate cyclase 2C)
- HPS1 (HPS1 biogenesis of lysosomal organelles complex 3 subunit 1)
- CXCL8 (C-X-C motif chemokine ligand 8)
- INPP5D (inositol polyphosphate-5-phosphatase D)
- KRAS (KRas proto-oncogene, GTPase)
- MLH1 (mutL homolog 1)
- MT-CO2 (mitochondrially encoded cytochrome c oxidase II)
- NFKBIA (NFKB inhibitor alpha)
- NRAS (NRAS proto-oncogene, GTPase)
- PLA2G1B (phospholipase A2 group IB)
- PTPN11 (protein tyrosine phosphatase non-receptor type 11)
- CCL25 (C-C motif chemokine ligand 25)
- STAT3 (signal transducer and activator of transcription 3)
- STAT4 (signal transducer and activator of transcription 4)
- MAP3K7 (mitogen-activated protein kinase kinase kinase 7)
- TGFB1 (transforming growth factor beta 1)
- TGFB2 (transforming growth factor beta 2)
- NR2C2 (nuclear receptor subfamily 2 group C member 2)
- TTR (transthyretin)
- YWHAZ (tyrosine 3-monooxygenase/tryptophan 5-monooxygenase activation protein zeta)
- NR0B2 (nuclear receptor subfamily 0 group B member 2)
- SOCS3 (suppressor of cytokine signaling 3)
- XPR1 (xenotropic and polytropic retrovirus receptor 1)
- FGF19 (fibroblast growth factor 19)
- TRIM22 (tripartite motif containing 22)
- CCR9 (C-C motif chemokine receptor 9)
- ACAD8 (acyl-CoA dehydrogenase family member 8)
- IL22 (interleukin 22)
- DEFB103B (defensin beta 103B)
- PLB1 (phospholipase B1)
- FFAR4 (free fatty acid receptor 4)
- DEFB103A (defensin beta 103A)
- MTCO2P12 (MT-CO2 pseudogene 12)
